Organism: Homo sapiens
Source: ChEA3 tissue library, liver
Content: genes co-expressed with the factor in samples of this tissue

Co-expressed genes (300):
BIRC6, VPS13C, GPATCH2L, REV3L, ATAD2B, CLASP2, USP34, PSMD10P1, LRBA, DDHD1, ZNF451, MYCBP2, FRYL, ZNF407, HERC1, SMG1P4, RBM15, VPS13B, TAS2R64P, SMG1P3, TAS2R30, RANBP2, UBR1, LCOR, KDM5A,
RP11-420A21.1, RP11-631M6.3, TIGD1, SMG1P5, KMT2C, VPS13D, SMAD2, ETF1P2, ARID2, KNOP1P2, TAS2R50, TNRC6B, RP11-17E4.1, AC092881.1, RP4-814D15.1, SMG1P1, WDR7, FNIP1, ERCC6L2, ARID1B, MCM9, RAPGEF6, DMXL1, RIF1, RP11-288K12.1,
INTS6, MED13L, SETX, AFG2A, PUS7L, ZNF850, MMS22L, SHPRH, POMK, CEP192, TYRO3P, MARK2P8, RP11-812I20.2, AGO3, MGA, RICTOR, MDN1, AGO2, TTC21B, RP11-631M21.7, CCDC144BP, SMCHD1, ALMS1, OMG, CHD1,
DENND4A, SLC60A2, AC002543.2, ZNF519, KRT18P31, USP9X, ATM, RBM12B, RP1-224A6.8, DDX18P5, TAS2R19, RP3-354N19.3, AC005042.2, RP11-397P13.6, PPP1R26P1, PLCG2, RP11-474L11.5, KIAA0825, RP11-506H20.2, ZNF805, WRN, UBR5, AC010240.2, PIKFYVE, RP11-176H8.1,
USP37, APOL4, ZNF678, SMG1, WDFY3, AP000769.1, ZNF551, ZNF264, RLIM, ATP8A2P2, TAS2R13, ATP5PDP4, FER, PCF11, PRR14L, PEAK1, BRCA2, LCLAT1, RP11-216N14.7, PBRM1, RP11-16E23.4, ZNF543, PPIP5K2, PIK3C3, HELLS,
BDP1, SETD2, RPL3P6, ANKRD36, UNC80, LRRTM2, RC3H1, INO80D, NPM1P26, RP11-445J14.1, AL023806.1, RGPD8, EFCAB3, CHD9, NOPCHAP1, ERVFRD-1, UBR4, GIGYF2, BRWD1, BLTP1, RNF169, GPR22, HECTD4, SPATA31G1, PPP6R3,
DNAH14, PCM1, ZNF207, RP5-1041C10.3, GPR52, RP11-712B9.6, NUP98, RP11-9J18.1, TAS2R18P, PSME4, CTD-2381F24.1, ZNF772, VPS13A, TTN, POU2F1, SFT2D2, DYRK1A, CPSF2, TAF1, APC, TBCK, TRIP12, TAS2R46, TMEM14EP, CTD-2554C21.2,
RP1-168P16.3, XPO4, RP11-1174L13.2, MDM4, ANKRD36C, TBC1D32, USP24, PCNX4, ZNF141, FRK, ZNF736, ZEB2, CEP350, MED13, TRA2B, AQR, RPAP2, PRDM5, RP11-10L12.2, ADAM32, DICER1, XRN1, CNOT1, POU5F2, ZBED6,
TAS2R63P, PHC3, RP11-1070B7.3, MKLN1, GDAP2, TMEM182, RALGAPA1, ASCC3, VTI1A, ZNF445, PHF3, NF1, NIPBL, STXBP5, GAPVD1, INTU, RP11-484L7.2, MACF1, ZGRF1, RIC1, G2E3, RP11-174F8.1, RP11-767L7.1, CEP97, RP11-453N18.1,
ATP6V0A2, RP11-451F14.1, TAFA2, TMPPE, ARK2N, UBE2CP1, RO60, RP11-473O4.1, ERVW-1, RP11-393I2.2, RYKP1, ZNF37BP, NBEAL1, PHIP, PIGFP2, HERC2, HSPD1P11, RAD51B, ZNF8, PDS5B, RPS16P5, DDX6, PRELID1P3, SPG11, ARIH1,
HNRNPA1P68, SCAF8, USP32, RP11-117N2.2, ATR, EIF2S2P5, MCPH1, ZNF417, HMBOX1, MEGF11, POFUT3, USP15, RP11-170L3.4, H2AC21, USP49, ZNF708, RP11-188C12.2, TAS2R43, PDS5A, CSPG4P12, RP11-43D4.2, NPAT, ZNF124, CENPC, ASH1L,
RP11-177N22.2, AC013474.4, KPNA5, H2AC20, DPY19L2P2, JMJD1C, AC013429.5, FNTAP2, HELB, LCORL, ZC3HAV1, HIPK1, TAS2R31, TASOR2, BNIP3P8, RP11-201O14.1, ZNF426, SRMP2, SNRPGP18, KMT2A, CDC42BPA, REST, BCLAF1, KLHL11, KIAA0586

Transcription factor: ZNF460 (zinc finger protein 460)
